corneal endothelial cell
Danio rerio, Alliance of Genome Resources curated wild-type expression

Cell of the single layer of large flattened cells covering the surface of the cornea.

Identifier: ZFA:0009079
Synonyms: corneal endothelial cells
Parent terms: is a anatomical entity; is a squamous epithelial cell; is a endothelial cell; part of corneal endothelium
Aspect: zebrafish anatomy

Genes expressed here (2):
- dnajc9 (DnaJ heat shock protein family (Hsp40) member C9): (Larval:Protruding-mouth, immunohistochemistry) PMID:26786512
- krt1-19e (keratin, type 1, 19e): (Larval:Day 5, RNA in situ) PMID:24400120
